Organism: Homo sapiens
Source: Enrichr library Rare Diseases GeneRIF ARCHS4 Predictions
Set type: genes associated with a disease
Resource: https://www.ncbi.nlm.nih.gov/gene/about-generif

Genes (200):
AC013264.1, AC018755.18, ACSL1, ADAM8, ADCY7, ADGRE1, ADGRE2, ADGRE3, ADGRE5, AHNAK, AKAP13, AKNA, ALOX5, AOAH, AP5B1, APOBR, APOL6, AQP9, ARAP1, ARHGAP25, ARHGAP26, ARHGAP27, ARHGAP30, ARHGAP4, ARHGAP45,
ARHGEF2, ARRB2, ATG16L2, ATM, BACH1, BIRC6, BLTP1, BMP2K, C3AR1, C5AR1, CCR1, CD300LB, CDC42SE1, CFLAR, CFP, CHST11, CHST15, CLEC4E, CLEC7A, CPPED1, CR1, CSF1R, CSF2RB, CTD-2207O23.3, CTSS,
CYBB, CYTH4, DDX60L, DENND3, DMXL2, DOCK11, DOCK2, DOCK8, EHBP1L1, ELF4, EMILIN2, EPB41, EVI2B, FCGR1A, FCGR2C, FCGR3A, FCN1, FGL2, FGR, FMNL1, FPR1, FPR2, FYB1, GCA, GLT1D1,
GMIP, HCK, HCLS1, HIPK3, HK3, HLA-E, IGF2R, IGSF6, IL17RA, IL6R, IQGAP1, IRAK3, ITGAM, ITGAX, JAK2, JAML, KCNE3, KDM7A, LAPTM5, LCP1, LILRA6, LILRB3, LITAF, LRRC25, LRRK2,
LYN, MACF1, MAN2B1, MAP3K1, MAP3K3, MCL1, MNDA, MPEG1, MXD1, MYO1F, MYO9B, NADK, NAMPT, NBEAL2, NCF2, NCF4, NCKAP1L, NCOA4, NFAM1, NIBAN1, NIN, NLRC4, NLRC5, NOD2, NPL,
OGFRL1, OSCAR, P2RY13, PARP14, PARVG, PCNX1, PICALM, PIK3AP1, PIK3CD, PIK3CG, PIK3R5, PILRA, PLCB2, PLEKHO2, PLXNC1, PPM1M, PREX1, PRKCD, PTAFR, PTPRC, PTPRE, PTPRJ, RASSF2, RELT, RESF1,
RIN3, RIPOR2, RNF149, RNF169, RNF213, RPS6KA1, SAMHD1, SIGLEC5, SIGLEC9, SIRPB1, SIRPB2, SLC12A6, SLC6A6, SMAP2, SMCHD1, SORL1, SPG11, SPI1, SSH2, STAT6, STK4, STXBP2, SYK, TBXAS1, TCIRG1,
TCP11L2, TEP1, THEMIS2, TLN1, TLR1, TLR2, TLR4, TLR6, TLR8, TMEM127, TMEM154, TNFRSF10C, TNFRSF1B, TRANK1, TRAPPC10, TUT7, USP15, UTRN, VASP, VCPIP1, VNN2, VPS13C, VSIR, WAS, WIPF1

Gene set: Chediak-Higashi syndrome
